# Tyrp1

Organism: Mus musculus
Source: miEAA, NPInter mature

microRNAs (19):
- mmu-miR-1941-3p
- mmu-miR-30d-5p
- mmu-miR-290a-3p
- mmu-miR-30e-3p
- mmu-miR-30c-2-3p
- mmu-miR-330-3p
- mmu-miR-291b-3p
- mmu-miR-673-3p
- mmu-miR-377-3p
- mmu-miR-145a-3p
- mmu-miR-291a-3p
- mmu-miR-30b-3p
- mmu-miR-384-3p
- mmu-miR-292a-3p
- mmu-miR-293-3p
- mmu-miR-881-3p
- mmu-miR-15a-3p
- mmu-miR-691
- mmu-miR-30a-3p
